Therapeutic Target Database, clinical trial target

Drugs by highest clinical status
Phase 1: Ge2270a (inhibitor)
Investigative: Amythiamicin (binder); Guanosine-5'-Diphosphate (inhibitor)

Function: This protein promotes the GTP-dependent binding of aminoacyl-tRNA to the A-site of ribosomes during protein biosynthesis.
Class: Acid anhydrides hydrolase
Synonyms: MEF-1; Elongation factor Tu of Plasmodium falciparum; Elongation factor 1 A-1; EF-Tu; EF-1-alpha-1 of Plasmodium falciparum; EEF1A-1
Gene: Malaria MEF-1
Target: Plasmodium Elongation factor 1-alpha 1 (Malaria MEF-1)
